# Tbx4 (T-box 4)

Organism: Mus musculus
Source: ChIP-Atlas target genes
Method: ChIP-seq peaks within 1 kb of the transcription start site, averaged over public experiments; at most 1,000 genes are listed

Genes ranked by mean peak score (32):
Hsd11b2, Slx4ip, Mkks, Pcnp, Kcnh2, Tbx4, Col9a1, Asmt, Wnt11, Hoxa9, Tex14, Arl2, Usf3, Riiad1, Thoc6, Hcfc1r1, Akap13, Zfp142, Bcs1l, Pth1r, Dgka, Pold3, Abraxas2, Rdm1, Nat10,
Hoxc5, Mpp7, Gtf3c6, Glce, Vps51, Shox2, Fgf10
